Gene list: atmdependent
Species: Homo sapiens
Database: Harmonizome dataset GeneRIF Biological Term Annotations
Set type: biological term
Association: gene-biological term associations from literature-supported statements describing functions of genes
Measurement: association by literature curation

Genes (44):
- ITCH (itchy E3 ubiquitin protein ligase)
- EP300 (EP300 lysine acetyltransferase)
- PPM1D (protein phosphatase, Mg2+/Mn2+ dependent 1D)
- WRN (WRN RecQ like helicase)
- SMC1A (structural maintenance of chromosomes 1A)
- TIMELESS (timeless circadian regulator)
- TP53 (tumor protein p53)
- USP7 (ubiquitin specific peptidase 7)
- MIR335 (microRNA 335)
- CHEK2 (checkpoint kinase 2)
- HTT (huntingtin)
- TP63 (tumor protein p63)
- IGF1 (insulin like growth factor 1)
- PRKDC (protein kinase, DNA-activated, catalytic subunit)
- MLH1 (mutL homolog 1)
- ZNF420 (zinc finger protein 420)
- RNF8 (ring finger protein 8)
- PRKAA1 (protein kinase AMP-activated catalytic subunit alpha 1)
- BRCA1 (BRCA1 DNA repair associated)
- COP1 (COP1 E3 ubiquitin ligase)
- XRCC3 (X-ray repair cross complementing 3)
- ATM (ATM serine/threonine kinase)
- MRE11 (MRE11 double strand break repair nuclease)
- TERF2 (telomeric repeat binding factor 2)
- HIF1A (hypoxia inducible factor 1 subunit alpha)
- TOP2A (DNA topoisomerase II alpha)
- LYN (LYN proto-oncogene, Src family tyrosine kinase)
- SP1 (Sp1 transcription factor)
- RAD50 (RAD50 double strand break repair protein)
- MDC1 (mediator of DNA damage checkpoint 1)
- RELA (RELA proto-oncogene, NF-kB subunit)
- PPP2R2B (protein phosphatase 2 regulatory subunit Bbeta)
- NBN (nibrin)
- PPM1G (protein phosphatase, Mg2+/Mn2+ dependent 1G)
- STK11 (serine/threonine kinase 11)
- RBBP8 (RB binding protein 8, endonuclease)
- MTOR (mechanistic target of rapamycin kinase)
- ATR (ATR checkpoint kinase)
- CDKN2A (cyclin dependent kinase inhibitor 2A)
- CCNG1 (cyclin G1)
- HNRNPK (heterogeneous nuclear ribonucleoprotein K)
- MYC (MYC proto-oncogene, bHLH transcription factor)
- TGM2 (transglutaminase 2)
- H2BC26 (H2B clustered histone 26)
